Transcription factor: VDR (vitamin D receptor)
Species: Homo sapiens
Database: TransmiR v3, literature

Activated microRNAs (1):
- hsa-mir-145: PMID 25762621
